Organism: Mus musculus
Source: Mouse Genome Informatics, Mammalian Phenotype annotations of single-gene genotypes

Genes whose perturbation gives this phenotype (3):
- aol: aol/aol PMID:9606425
- Mdga2 (MAM domain containing glycosylphosphatidylinositol anchor 2): Mdga2<Tg(Prnp-PFN1*G118V)838Kiaei>/Mdga2<+> PMID:28040732
- Pbx4 (pre B cell leukemia homeobox 4): Pbx4<em2Hncs>/Pbx4<em2Hncs> PMID:38230761

Phenotype: abnormal ankle joint morphology
any structural anomaly of a joint that connects the hindlimb autopod and zeugopod skeletons
Identifier: MP:0030835
Parent terms: is a abnormal synovial joint morphology; is a abnormal hindlimb joint morphology
